Organism: Rattus norvegicus
Source: Gene Ontology annotations
Aspect: biological process
Evidence codes: IBA biological aspect of ancestor; IDA direct assay; IEA electronic annotation; IMP mutant phenotype; ISO sequence orthology; TAS traceable author statement

Genes annotated directly (8):
- Nt5e (5' nucleotidase, ecto): acts upstream of or within, ISO | involved in, IDA PMID:21414400; IMP PMID:30269308; IBA; IEA; 1 more
- Xdh (xanthine dehydrogenase): acts upstream of or within, IDA PMID:1619276 | involved in, IDA PMID:1619276; IDA PMID:3346536; IDA PMID:3443108; IEA; 1 more
- Urah (urate (5-hydroxyiso-) hydrolase): involved in, IEA
- Ada (adenosine deaminase): involved in, ISO
- Ampd3 (adenosine monophosphate deaminase 3): involved in, TAS PMID:9291127; ISO
- Urad (ureidoimidazoline (2-oxo-4-hydroxy-4-carboxy-5-) decarboxylase): involved in, ISO
- Nt5c1b (5'-nucleotidase, cytosolic IB): involved in, IEA; ISO
- Nt5c1a (5'-nucleotidase, cytosolic IA): acts upstream of or within, ISO | involved in, IEA; ISO

GO term: AMP catabolic process
The chemical reactions and pathways resulting in the breakdown of AMP, adenosine monophosphate.
Identifier: GO:0006196
Synonyms: AMP breakdown; AMP catabolism; AMP degradation
Parent terms: is a purine ribonucleotide catabolic process; is a purine ribonucleoside monophosphate catabolic process; is a AMP metabolic process
